# POMT1-related  limb-girdle muscular dystrophy R11 ORPHA:86812

Organism: Homo sapiens
Source: Enrichr library Orphanet Augmented 2021
Set type: genes associated with a disease
Resource: http://www.orphadata.org/

Genes (101):
ABCA2 ABCB8 ACAP3 ADAMTS13 AJM1 AKAP8L ANAPC2 AP2A2 APBB3 ARFGAP1 ARHGAP33 ASIC3 ATG4B ATP13A1 ATP6V0E2 B3GAT3 BRF1 CCDC183 CCNL2 CDAN1 CLCN7 CPSF1 CRTC1 CUL7 DPH1
DPH7 E4F1 EDC4 EXOC7 FAAP100 FASTK FLYWCH1 GGT7 GTF3C1 INPP5E INTS1 INTS11 IPO13 KAT2A KIFC2 KLC2 KLHL22 LEMD2 LMF1 LRSAM1 LSS LZTR1 MAN1B1 MAN2C1 MAPK8IP3
MIB2 MUS81 NDUFV1 NEURL4 NISCH PACS2 PCED1A PEX6 PIGQ PKD1 POFUT2 POLRMT POMGNT1 POMT1 PPP6R2 PRKCSH PRRC2B PTOV1 RHOT2 RUSF1 SBF1 SCAP SCNN1D SGSM2 SH2B1
SKIC2 SNAPC4 SNRNP70 SPPL2B STK25 SUGP2 SUPT5H TAF1C TAOK2 TBCD TMEM259 TMEM94 TRIM3 TSC2 TUBGCP6 UCKL1 ULK3 VARS2 WDR24 WDR6 ZFTRAF1 ZNF446 ZNF512B ZNF692 ZNF76
ZNF862
